hsa-miR-29a
Homo sapiens, Harmonizome dataset TargetScan Predicted Conserved microRNA Targets

microRNA 29a. microRNAs (miRNAs) are short (20-24 nt) non-coding RNAs that are involved in post-transcriptional regulation of gene expression in multicellular organisms by affecting both the stability and translation of mRNAs. miRNAs are transcribed by RNA polymerase II as part of capped and polyadenylated primary transcripts (pri-miRNAs) that can be either protein-coding or non-coding. The primary transcript is cleaved by the Drosha ribonuclease III enzyme to produce an approximately 70-nt stem-loop precursor miRNA (pre-miRNA), which is further cleaved by the cytoplasmic Dicer ribonuclease to generate the mature miRNA and antisense miRNA star (miRNA*) products. The mature miRNA is incorporated into a RNA-induced silencing complex (RISC), which recognizes target mRNAs through imperfect base pairing with the miRNA and most commonly results in translational inhibition or destabilization of the target mRNA. The RefSeq represents the predicted microRNA stem-loop. [provided by RefSeq, Sep 2009] (NCBI Entrez Gene Database, 407021)

Link: http://www.targetscan.org/cgi-bin/targetscan/vert_70/targetscan.cgi?mirg=hsa-miR-29a
Set type: microRNA
Association: target gene-microRNA associations predicted using conserved miRNA seed sequences
Measurement: association by computational motif search

Genes (1073):
PCDHAC2, PCDHAC1, IFT70B, PXYLP1, PCDHA10, PCDHA11, PCDHA12, PCDHA13, EIF4E2, VEGFA, ROBO1, PCDHA2, PCDHA3, PCDHA1, PCDHA6, PCDHA7, PCDHA4, PCDHA5, PCDHA8, PCDHA9, TMEM236, MEX3B, LAMA2, RLF, GPATCH2,
CLMN, ERCC6, IFI30, MBTD1, NASP, RNF19A, DTWD2, IREB2, CCNJ, GRIP1, PXDN, FEM1B, DGKH, SESTD1, SLC16A14, VCPKMT, LYSMD1, HAPLN3, ATAD2B, PDIK1L, RAB30, PAPOLG, COL3A1, GPR37, TMOD3,
FERMT2, GSTA4, SLC6A14, SCML2, KIF26B, NCKAP5, SGCB, COL2A1, TIMM8B, COL15A1, STMP1, COL4A5, COL4A1, HMCN1, COL6A3, TFEC, TMEM183BP, PAN2, YBX3, FBN1, PPIC, TMEM178B, ABCB6, MAP6, MLIP,
COL1A2, ENTPD7, CCSAP, ELN, ZKSCAN7, NAP1L3, TPK1, KIF26A, PURG, LPL, KMT5C, SLC22A7, DPYSL5, NAPB, TNFAIP3, PGAP2, ISG20L2, ZBTB5, MAPRE1, TIMCC, DNMT3B, TMEM183A, PMP22, METAP2, SMTNL2,
SFTA3, FAM241A, PDGFC, SMIM17, FOXJ2, HBP1, HIF3A, ASAP2, TFAP2C, DCAF12L1, ZHX3, KCNK10, DGKD, MCMBP, RNF39, TTC9, BACH2, ZSCAN25, PGAP1, EML5, GCSH, KREMEN2, SLC5A8, HRH3, COL4A4,
TNFRSF1A, ARF5, SH3PXD2A, TFEB, SHROOM2, VHL, SAMTOR, PHC1, ANKRD13B, LIMS1, NPAS3, TET2, PLXNA1, PRPF40A, TPM1, ATP1B4, ADAMTS7, SGK1, BAK1, IGF1, NREP, ZNF704, NUP160, COL22A1, JMY,
ENHO, KCTD5, ADAMTS10, ICOS, ARRDC3, ASPH, EML6, ZNF469, ADAMTS9, ELF2, COL7A1, COL4A6, SETDB1, WBP1L, STMN2, ELOVL4, AKAIN1, TDG, AMER1, CRISPLD1, COL6A2, AAR2, BRWD3, CAV2, COL11A1,
KPNA1, ANKRD13C, USP34, COL5A2, MED12L, POGLUT2, HBEGF, ETV6, NUDT11, GLIS2, PRKAB2, HPCAL4, RIT1, PTEN, CAPRIN1, XKR7, COMMD2, IGSF1, CSRNP2, RFLNB, FRAT2, GXYLT2, ZFP36L1, GNG12, MARCHF1,
EHD2, CD276, FAM167A, COL4A2, PITPNM2, TRIM63, PTP4A1, SCAMP5, ABCE1, MXD1, COL5A3, TET1, ANKRD49, LARP4B, KLHL28, TRA2B, ATG9A, EMSY, N4BP2, MEGF6, MORF4L2, PHLDB3, TBC1D7, PRR14L, CPS1,
DENND1B, MAU2, NAV3, MYCN, EIF2S1, GRPEL2, SIKE1, EFNA5, ZNF282, RTKN2, MYBL2, HNF4G, PPP1R15B, SNX24, TLCD3B, DDX3X, RIC1, YPEL2, NFIA, CHSY1, REST, CHFR, SYPL2, REV3L, IL1RAP,
GEMIN2, MEST, ZNF396, GMFB, TMTC3, BLMH, COL1A1, STRN4, TRIM37, BCL11A, SIDT1, DCX, IFFO1, AHR, HDAC4, C5orf15, HS3ST3B1, PAIP2, DBT, MLF1, DIO2, ZNF346, ATXN1, TRPC6, DOLPP1,
NKRF, OSTC, MGAT4A, SPRY1, SIDT2, TMEM169, FAM193B, TLL1, KLHL8, CDC42SE1, DAAM2, RAPGEFL1, KIF24, HMGN3, OXTR, FREM1, CEP68, CLDN1, VASH1, STX17, PPP1R13B, NID1, PTHLH, UBTD2, GNB4,
TRIB2, DENND6A, ERLIN2, PLAG1, DENND5B, PTX3, ADAMTS2, RAP1GDS1, DNMT3A, RHOBTB1, SNIP1, TUBB2A, CDKL2, TAF11, XKR6, SMPD3, NOTCH2, GAB1, NSD1, PDGFRB, RNF141, VPS37C, SS18L1, R3HDM4, B3GNT5,
WASF1, OSBP, COL4A3, SETDB2, CEACAM1, GPX7, VPS13C, ANKRD52, SPTY2D1, LRP6, PARG, PRKRA, GPI, HAS3, ARSB, LOX, SH3PXD2B, MINAR1, HMGCS1, RARB, NAV2, PCYT1B, CMPK1, CREB5, GID8,
INSIG1, FBXW7, CAMK1D, UBE2K, CASP7, ZDHHC5, FRAS1, SHPRH, DIP2C, GNS, JARID2, TMEM33, DYNLT1, ITGB1, PDHX, ISL1, STAG2, CPSF7, EML4, TRIL, RIPOR2, DDX46, NDN, KNOP1, COL21A1,
FNDC5, PIK3R1, AGPAT4, SPARC, KMT5B, SENP1, SNX4, OSBPL6, HMGCR, CTDSPL2, NID2, KIAA1549, LYPLA1, ZNF518B, ADA, SNRK, NAV1, N4BP2L1, KCTD20, STK38L, SOWAHC, AK1, ISLR2, THSD4, MTSS2,
PALM2AKAP2, MAPRE2, GGCT, UACA, CCNL2, UPK1B, USP6NL, ABHD4, UBIAD1, YY1, ARHGEF10, NKAPD1, NANOS1, HTR7, NEXMIF, AMOT, FGA, HELZ, CLK2, FZD5, KLHL25, MAFB, VASH2, SLC16A1, QKI,
ADAMTS6, CILP2, PEX5, JAZF1, CYCS, EVA1A, POLE3, IL10RB, RIOK3, POLR1D, CCNYL1, PPP4R3B, REPS2, E2F7, COL6A6, PPM1E, LSM11, BCL11B, IFFO2, GARRE1, MATCAP2, WDFY1, PPIP5K2, TRAF5, VAMP7,
SVEP1, PRR3, CCND2, KIF5B, USP42, PLEKHA8, CHIC2, FBXL20, DSC2, CBX2, HSPG2, MACROH2A1, USP37, COL5A1, CECR2, WAC, PER3, DRP2, CA2, RNF214, PLEKHA1, FOS, RFX7, TRPM8, SLC71A2,
KDM5C, DNAJB11, MFAP3, AP1G1, SAMD4A, KCNMA1, DIABLO, EPS15, ERC1, MBLAC2, CNOT8, ARVCF, IQCJ-SCHIP1, SCHIP1, KBTBD8, HAPSTR1, CSPG4, STARD9, KDM5B, ETV4, LARP4, CEP97, SLC30A3, MLXIP, SCN7A,
JPT1, NKAIN1, TRIM9, TMEM201, KLF4, TADA2B, SUN1, SDK1, NKTR, FREM2, VTA1, SIX5, CDC7, CAPN7, BEAN1, MAPKBP1, CUEDC1, MAPK10, PLEKHH2, DCAF12, CAMSAP2, TGFB2, MLLT11, JOSD1, CRYBG1,
SLC36A1, LIF, PROSER1, ZMIZ1, RNF138, MYO16, TRAM2, ZBTB43, ATP6V1A, GPCPD1, KY, CALM3, PLEKHF2, CTNNBIP1, PAG1, GLIS3, TSC22D3, LRCH1, C1orf226, VIPAS39, FIGN, XKR4, ADAM12, SH3GLB1, SMIM21,
CACFD1, LOXL4, MAP2K4, AKAP19, SLC39A9, SH3BP5L, ZBTB47, RAB12, SLC25A15, MAZ, CDK6, STX16, COL24A1, MARK3, YWHAE, USF3, SVIL, KCTD3, ADAMTS17, TRAF4, SLC35B2, DNM3, CCDC117, PLPPR5, RERE,
PPM1D, RIC3, DLGAP2, MOG, TMEM65, PALM, NOL4L, ZNF362, AP4E1, MAP4K4, TET3, SPNS1, CELF2, TATDN2, CDC42BPA, UBN2, BCORL1, AP3M1, ARL4A, SCAF11, FSTL1, DNAJB2, NRSN1, ZC4H2, GCC2,
INA, LAMC2, CCN4, DIXDC1, XPNPEP1, UNK, BTG2, TSPAN14, KCTD15, PLSCR3, GNG2, PRKG1, FZD4, USP31, BLTP3A, CPT2, WWTR1, ATP1B1, SERPINH1, CLEC3A, MTMR4, XRN1, LAMTOR1, STAMBP, EMP2,
BRWD1, ADAMTS18, MAP2K6, MMP24, FBXW2, DICER1, NCMAP, COL19A1, ZIC5, RASAL2, TUBB2B, MED26, OTUD1, PHACTR2, LNPEP, ZCCHC17, RIC8A, PIK3R3, KCTD1, RBFOX2, MFAP2, ARK2C, CCNT2, GPR85, SYT9,
OTULIN, DCLK3, UBFD1, LOXL2, EN1, SPPL2B, PLP1, TIAM1, ZBTB46, NR3C1, DIP2B, CAVIN1, SHISAL1, RTL5, KLHL42, NFAT5, PIAS4, CLEC2L, XPO4, LTBR, KCNIP2, SSC4D, WSCD2, PRRC2C, CPEB3,
FAM168B, NANP, TMEM86A, SLC43A1, PLPPR4, CNOT6, KDM4B, TGIF2, NCOA3, DRD1, TMED9, TTYH2, PDGFB, VPS36, ZFP36, ADAMTS19, NAA40, RSKR, ZBTB41, URM1, TRIM66, ARMC8, DUSP2, CBX6, YRDC,
FBXL18, CLCN5, CELF6, PI15, TBX21, INO80D, SUB1, STRN3, DPP4, MGA, UBTF, HNRNPF, MIDEAS, PPP1R3D, XPO5, ZBTB34, PDK4, KLHDC3, NCOA4, KIFC2, TMEM132A, ABHD5, GRM4, CORO6, FBXW9,
SH3RF3, MRE11, OSBPL3, POPDC1, MIER3, TANC1, NEBL, F11R, HDGF, PTBP3, KDM2A, AMMECR1L, MSTN, HEPACAM, BMP1, PTPRD, C1QTNF6, FRMD4A, CEP85L, STAT3, CAMK2G, KIRREL1, LRRC58, UNC13B, HAPLN1,
OTUD4, ITGA11, ZFP91, SIAH3, CBX1, HOOK3, CCDC50, FAXC, SLC43A2, ARNT, FOXN3, PSEN1, LAMC1, PPARD, RAB15, L3MBTL4, CAMKK2, FBRS, EPHB3, SLC16A2, NRAS, RALGPS1, RMND5A, SPATA2L, PDP2,
RHBDD1, VPS25, GNA13, TNRC18, SLC25A22, GID4, C1orf21, TNFAIP1, DSG3, RYBP, TXLNG, SPAST, KIAA1549L, ZNF385C, FOXO3, KMT5A, DPYSL2, HYCC2, TACC1, KDM6B, COL16A1, PRICKLE2, FGD4, USP2, FAM13B,
MAT1A, BAIAP2, IMPDH1, RCC2, TRAFD1, BMF, ADCYAP1R1, MCL1, SGMS2, MSL1, SBF2, PCGF3, SNTB2, WDR81, NKIRAS2, RNF122, LDLRAD4, LMLN, NCOR2, PHLPP2, POU2F1, ZMYM2, HOXC13, PHF14, TMEM163,
NCKAP5L, ZFYVE26, MATCAP1, ARHGAP36, DCUN1D4, SBNO1, PRRT4, STX1A, ITGA6, CTSF, EPHA10, EMP1, ARHGAP20, LGI2, IL17RD, SOX12, TMEM151B, SPSB4, FKBP4, TTC14, DCLK1, BRD3, KPNA4, GPAM, NPAS4,
FOXO4, MAST4, ZMYM3, ARFGEF2, CCDC28B, PTPN1, IRS1, DTX4, CEMIP, CTNND1, STRN, GTPBP2, CALCR, SYT14, GGA1, KLHDC10, DCAF7, TMEM250, PURA, DCUN1D5, AKAP13, DCP2, ANTXR2, DCAF5, EVA1B,
ATP2B4, MIGA2, XXYLT1, SLC7A6, SERINC5, SLC24A4, TP53INP1, U2SURP, G6PC1, CCSER2, NAA60, TSPAN9, FCHSD1, PEAK1, EIF2S2, BSDC1, ELMO2, DOT1L, SLC1A2, ATRN, SYT2, NLGN3, AMFR, RAPH1, LPGAT1,
C11orf87, LDLRAP1, RCOR1, BTBD7, CNR1, ADAM19, CTC1, MTX3, ERP44, SLC25A44, CX3CL1, ADAMTS5, DPF1, NFIB, ARPP19, DLG2, SEMA5B, AKT3, CACNG4, POU2F2, AMMECR1, MOB1B, FAM53C, HNRNPUL1, PER1,
SHROOM4, AFF4, NFATC4, PAQR3, KCNJ12, SERBP1, ASIC1, KIF3B, CBX5, VANGL1, BCL7A, TMEM266, BACE1, ZBTB10, IDE, MAP6D1, TSPAN4, SYT7, RBSN, SCN3B, ANK3, ACACA, CSNK1G1, SLC6A17, RUNX1T1,
ZNF532, ARHGAP31, SCMH1, AKAP5, PKNOX2, ZNF512B, TYW5, CHMP6, RAB40C, FRS2, MMP2, DIRAS1, ATP7A, ZDHHC21, FCHO1, SARM1, RORA, DEF8, DHTKD1, SETD5, KLF12, NFIX, FBXO45, CAMTA1, GSK3B,
WDR26, KDM5A, IKZF4, UBE2H, CCDC88A, BAHD1, LSM14B, SRGAP2, NEGR1, BDH1, LASP1, ZER1, UNKL, OTUB2, MAP3K2, LEP, ZNF24, DLGAP1, TP53INP2, SAP30L, HLF, GAS7, DNAL1, NUCKS1, EDC3,
SMIM12, SLC31A1, CTDSP2, MROH6, SOCS7, TMEM255A, BCL2L2, NUFIP2, ANK1, RPS6KA3, FAM131B, ZBTB40, SPRY4, GK5, CYTH3, PHF21A, AQP4, KLHL9, TMEM259, ONECUT2, LUZP1, WASF2, DEDD, CANX, TRAF3,
VCL, BCL9L, PLXNA4, BBC3, ZDHHC15, C21orf91, SLITRK4, SCAI, RAB14, PITPNM3, SKI, PITPNA, HIP1, ZFX, ELL2, ATG14, RNF169, ENAH, SEPTIN3, DAB2IP, SYNCRIP, CALU, HEYL, MGAT4B, IGF2BP1,
FMN1, NDST1, RLIM, RAP1GAP2, ARRB1, ARRDC4, ZNF609, C5orf24, RNF144B, MAFG, FAM124A, RTL6, IRGQ, TNRC6B, TMEM229B, ILDR2, FBXO41, RAB6B, STK35, NATD1, SP1, TMEM127, NFATC3
